Caspase cascade in apoptosis
Rattus norvegicus, NCI-Nature Pathway Interaction Database, Enrichment Map gene sets

Note: members projected from human orthologs

Genes (49):
- Casp3 (caspase 3)
- App (amyloid beta precursor protein)
- Vim (vimentin)
- Diablo (diablo, IAP-binding mitochondrial protein)
- Cradd (CARD and death domain containing adaptor protein)
- Tnfrsf1a (TNF receptor superfamily member 1A)
- Casp4 (caspase 4)
- Prf1 (perforin 1)
- Xiap (X-linked inhibitor of apoptosis)
- Lmnb1 (lamin B1)
- Pidd1 (p53-induced death domain protein 1)
- Parp1 (poly (ADP-ribose) polymerase 1)
- Gsn (gelsolin)
- Bax (BCL2 associated X, apoptosis regulator)
- Slk (STE20-like kinase)
- Apaf1 (apoptotic peptidase activating factor 1)
- Acta1 (actin, alpha 1, skeletal muscle)
- Casp1 (caspase 1)
- Cfl2 (cofilin 2)
- Arhgdib (Rho GDP dissociation inhibitor beta)
- Cycs (cytochrome c, somatic)
- Limk1 (LIM domain kinase 1)
- Lmna (lamin A/C)
- Casp2 (caspase 2)
- Birc3 (baculoviral IAP repeat-containing 3)
- Dffa (DNA fragmentation factor subunit alpha)
- Casp6 (caspase 6)
- Birc2 (baculoviral IAP repeat-containing 2)
- Lmnb2 (lamin B2)
- Numa1 (nuclear mitotic apparatus protein 1)
- Krt18 (keratin 18)
- Casp8 (caspase 8)
- Casp9 (caspase 9)
- Bcl2 (BCL2, apoptosis regulator)
- Tnf (tumor necrosis factor)
- Top1 (DNA topoisomerase I)
- Casp7 (caspase 7)
- Srebf1 (sterol regulatory element binding transcription factor 1)
- Sptan1 (spectrin, alpha, non-erythrocytic 1)
- Satb1 (SATB homeobox 1)
- Gas2 (growth arrest-specific 2)
- Ripk1 (receptor interacting serine/threonine kinase 1)
- Dffb (DNA fragmentation factor subunit beta)
- Bid (BH3 interacting domain death agonist)
- Ptk2 (protein tyrosine kinase 2)
- Madd (MAP-kinase activating death domain)
- Traf2 (Tnf receptor-associated factor 2)
- Map3k1 (mitogen-activated protein kinase kinase kinase 1)
- Tfap2a (transcription factor AP-2 alpha)
